ZHX2 (zinc fingers and homeoboxes 2)
Homo sapiens, ChEA3 tissue library, breast

Content: genes co-expressed with the factor in samples of this tissue

Co-expressed genes (300):
BCL2L11 NUP210L NECAP1 PZP2P RP1-13D10.3 MYL6P4 COX4I1P2 OR8B6P ZNF735 KMT2C GFI1 RP1-168P16.3 HERC3 RPSAP4 RP11-136H13.2 F11R RP11-255H23.2 AC064836.3 RP11-747H12.5 PHF5AP1 PIGHP1 TPT1P7 OFD1P15Y RPSAP42 SFT2D3
SETD2 TPT1P10 BCL9 PP2D1 RP11-24C14.1 RPSAP18 EIF4EP4 RP4-635A23.3 RP11-77K12.1 TMEM221 CTC-250P20.2 TPT1P14 RP11-290D2.5 RPL17P2 HCLS1 ELMO2 ZNF610 ZNF807P OR8B7P RPL21P11 RP11-325L12.5 NCAPH2 CHIAP2 RP3-399J4.4 TMEM170A
RP11-635N19.2 CREBBP RP11-690I21.3 SIN3A THEM7P RP11-574F21.3 DDX59 RPL17P44 TBX21 RP11-397G5.2 ANGPT4 ZNF408 RP4-725G10.3 VN1R46P RP11-226L15.1 RP11-435F17.3 BCL7B LRATD2 IL6STP1 GNAS RPL23AP71 RP11-618P13.1 TAS2R62P TPT1P2 EPCAM
PATZ1 ZNF479 ADNP2 RAB15 RP13-235E23.1 ARID2 RP11-97C18.1 KLRG1 PIK3C2B RPSAP74 RP11-404O13.4 PTCH1 JUNB RP11-184C23.4 HNRNPA1P34 HNRNPA1P21 RP11-341D18.6 ARFGEF3 ATP9A KATNIP SYT11 ARFGAP2 RP11-697H10.1 RP11-481E4.1 RPL3P7
ZNF721 PKP4 RPSAP21 RP11-411B10.4 USP12PY ZBTB2 SAP130 MRTFB RPL10AP3 SPATA13 RP1-317E23.6 MTA3 CNNM4 FRMD4B NDUFS3 DUSP16 TLE3 ZNF137P RP11-400K9.1 RNF40 CARF MKRN9P AC037459.4 RP11-574M7.2 RSPH4A
SEC31A RP11-137N23.1 USP3 CAMK4 WDR20 CBLL1 CTCF ZNF592 RP11-53M11.5 EEIG2 WASL TSPYL4 RPL3P12 RP11-956J14.2 DLG3 ZNF641 QRICH1 NR1D1 ACP4 MYLIP HSPA8P11 ADNP RP11-216N21.1 VAPB AC027612.3
PPM1B SPDYE21 XXYAC-YRM2136_A.2 ACAP1 CHST9 GPC3 TPT1P9 LDOC1 ATXN7L3B MYO5C PIK3R3 RBM38 ARMCX4 SDCBPP3 BRD1 ZBTB10 LMTK2 KDM3B PPP1R13B RP13-726E6.2 ARHGAP35 RP11-457M11.6 HNRNPUL1 RPL23AP11 MTND5P2
RPL32P34 TPT1P5 MAML1 EEF1DP1 CDKN1B CBS CCDC97 RP11-433P17.1 ZMYND11 HIPK1 AMIGO1 DAB1 BAMBI SIK3 KRT18 RP1-203P18.1 SMG7 LATS1 RP11-108F13.2 DDI2 NUP210 CTD-2160D9.1 AIF1L AC109815.2 SP1
TFAP2C RP11-646D13.1 TBL1X OR8B1P SLX1B CCNI TYW2 VENTXP4 STRBP ZNF687 GOLPH3L FBP1 GABPB1 LIN7A SPATA21 CDC50B RP4-614C10.3 ZNF384 POGZ BICRAL JADE3 RP11-111H13.1 RPRD2 RP11-216N21.2 WNT10A
CTD-2349P21.1 SDHAP3 ABC7-42391500H16.4 SERINC5 TERF2IP MSI2 LARGE1 HNRNPUL2-BSCL2 GPD1L PPM1H TTC39A KRT8 SEMA4C ESRP1 GZMA ADRA2B HACD3 EIF4ENIF1 PABPC1P9 N4BP3 FAM120AOS PBX1 SPDYE18 RPL30P4 AC004158.1
FOXJ2 FOXA1 SOX17 KDM6B ZC3HAV1L RPS7P12 TMEM150C DYNLL2 HCFC1 RP5-827C21.1 ANGEL1 CYP2J2 AC094019.4 GORASP2 DIP2C TAB2 MAP7 PDPK1 PCK2 NUS1P2 BAZ2A ZNF398 ZNF816 RPL23AP55 RPL32P9
TPD52L1 SGCG CCR7 PPIAP15 ZNF679 FAM197Y2 CCDC6 RCC2 HSPH1 ACSS3 SPATA2 MYB PROSER1 SNRNP200 ALDH5A1 USP51 PPFIBP2 PLEKHA7 LINC00674 ACVR1B NCOA2 ZNF629 CGNL1 RP11-38C17.1 SRCAP
